Organism: Homo sapiens
Source: Harmonizome dataset GO Biological Process Annotations 2025
Set type: biological process
Association: gene-biological process associations from curated gene annotations
Measurement: association by literature curation

Genes (11):
- AURKB (aurora kinase B)
- BLM (BLM RecQ like helicase)
- CHMP4C (charged multivesicular body protein 4C)
- E2F7 (E2F transcription factor 7)
- E2F8 (E2F transcription factor 8)
- GPR15LG (G protein-coupled receptor 15 ligand)
- MYC (MYC proto-oncogene, bHLH transcription factor)
- SUSD2 (sushi domain containing 2)
- TXNIP (thioredoxin interacting protein)
- VPS4A (vacuolar protein sorting 4 homolog A)
- ZFYVE19 (zinc finger FYVE-type containing 19)

Gene list: negative regulation of cell division
Any process that stops, prevents, or reduces the frequency, rate or extent of cell division. (Gene Ontology, GO_0051782)
Link: http://amigo.geneontology.org/amigo/term/GO:0051782
